# Aplasia of the semicircular canal

Organism: Homo sapiens
Source: Human Phenotype Ontology gene annotations

Absence of the semicircular canal.

Genes with this phenotype in their diseases (19):
- NRAS (NRAS proto-oncogene, GTPase): Noonan syndrome (ORPHA:648, occasional)
- KDM6A (lysine demethylase 6A): Kabuki syndrome 1 (OMIM:147920, 3/4)
- MRAS (muscle RAS oncogene homolog): Noonan syndrome (ORPHA:648, occasional)
- LZTR1 (leucine zipper like post translational regulator 1): Noonan syndrome (ORPHA:648, occasional)
- RASA2 (RAS p21 protein activator 2): Noonan syndrome (ORPHA:648, occasional)
- PTPN11 (protein tyrosine phosphatase non-receptor type 11): Noonan syndrome (ORPHA:648, occasional)
- RRAS2 (RAS related 2): Noonan syndrome (ORPHA:648, occasional)
- RAF1 (Raf-1 proto-oncogene, serine/threonine kinase): Noonan syndrome (ORPHA:648, occasional)
- SPRED2 (sprouty related EVH1 domain containing 2): Noonan syndrome (ORPHA:648, occasional)
- CHD7 (chromodomain helicase DNA binding protein 7): CHARGE syndrome (OMIM:214800, 1/2)
- RIT1 (Ras like without CAAX 1): Noonan syndrome (ORPHA:648, occasional)
- SOS2 (SOS Ras/Rho guanine nucleotide exchange factor 2): Noonan syndrome (ORPHA:648, occasional)
- SOX10 (SRY-box transcription factor 10): Waardenburg syndrome type 2E (OMIM:611584)
- KRAS (KRas proto-oncogene, GTPase): Noonan syndrome (ORPHA:648, occasional)
- CBL (Cbl proto-oncogene): Noonan syndrome (ORPHA:648, occasional)
- SOS1 (SOS Ras/Rac guanine nucleotide exchange factor 1): Noonan syndrome (ORPHA:648, occasional)
- KMT2D (lysine methyltransferase 2D): Kabuki syndrome 1 (OMIM:147920, 3/4)
- BRAF (B-Raf proto-oncogene, serine/threonine kinase): Noonan syndrome (ORPHA:648, occasional)
- RRAS (RAS related): Noonan syndrome (ORPHA:648, occasional)

Identifier: HP:0011381
Synonyms: Absent semicircular canal
Parent terms: is a Abnormal semicircular canal morphology
